GO term: single strand break repair
Species: Homo sapiens
Database: Gene Ontology annotations
Description: The repair of single strand breaks in DNA. Repair of such breaks is mediated by the same enzyme systems as are used in base excision repair.
Identifier: GO:0000012
Parent terms: is a DNA repair
Aspect: biological process
Evidence codes: IBA biological aspect of ancestor; IDA direct assay; IEA electronic annotation; IMP mutant phenotype; TAS traceable author statement

Genes annotated directly (14):
- APLF (aprataxin and PNKP like factor): involved in, IMP PMID:17396150
- APTX (aprataxin): involved in, IDA PMID:14755728; IMP PMID:15044383; IDA PMID:17519253; IBA; 1 more
- ERCC6 (ERCC excision repair 6, chromatin remodeling factor): involved in, IDA PMID:29545921
- ERCC8 (ERCC excision repair 8, CSA ubiquitin ligase complex subunit): involved in, IDA PMID:29545921
- LIG4 (DNA ligase 4): involved in, IDA PMID:8798671
- NEIL3 (nei like DNA glycosylase 3): involved in, IDA PMID:19170771
- PARP1 (poly(ADP-ribose) polymerase 1): involved in, IDA PMID:34102106; IDA PMID:36323657
- PNKP (polynucleotide kinase 3'-phosphatase): involved in, IBA
- SIRT1 (sirtuin 1): involved in, IMP PMID:20097625
- TDP1 (tyrosyl-DNA phosphodiesterase 1): involved in, IDA PMID:15811850; IMP PMID:17600775; IEA
- TNP1 (transition protein 1): involved in, IDA PMID:12743712
- UNG (uracil DNA glycosylase): involved in, TAS PMID:31981739
- XNDC1N (XRCC1 N-terminal domain containing 1, N-terminal like): involved in, IEA
- XRCC1 (X-ray repair cross complementing 1): involved in, IMP PMID:28002403; IEA
